proteolysis
Mus musculus, miEAA, miRPathDB GO Biological process mature

microRNAs (7):
- mmu-miR-1905
- mmu-miR-654-5p
- mmu-miR-152-3p
- mmu-miR-148b-3p
- mmu-miR-1948-3p
- mmu-miR-1960
- mmu-miR-148a-3p
